Pathway: fatty acid biosynthesis initiation (mitochondria)
Species: Homo sapiens
Database: Biocyc, Enrichment Map gene sets
Identifier: PWY66-429

Genes (4):
- ACSF3 (acyl-CoA synthetase family member 3)
- MCAT (malonyl-CoA-acyl carrier protein transacylase)
- NDUFAB1 (NADH:ubiquinone oxidoreductase subunit AB1)
- OXSM (3-oxoacyl-ACP synthase, mitochondrial)
